# regulation of cellular metabolic process

Organism: Mus musculus
Source: miEAA, miRPathDB GO Biological process mature

microRNAs (11):
mmu-miR-100-3p, mmu-miR-133b-3p, mmu-miR-186-5p, mmu-miR-1932, mmu-miR-1936, mmu-miR-3080-3p, mmu-miR-369-5p, mmu-miR-450a-5p, mmu-miR-501-5p, mmu-miR-7085-3p, mmu-miR-713
